Organism: Homo sapiens
Source: Harmonizome dataset TargetScan Predicted Conserved microRNA Targets
Set type: microRNA
Association: target gene-microRNA associations predicted using conserved miRNA seed sequences
Measurement: association by computational motif search

Genes (485):
CLDN19, STAG1, GABRA3, NCOA5, C5orf63, TTC1, SDF2, ADGRA2, STIM1, G6PD, GLIS1, RCVRN, TEAD3, PHF13, PRR15L, NAV3, CACNA2D1, B4GALNT1, QTMAN, ABCG4, TNS4, CCDC102A, HOXC5, PLPPR2, DISP2,
CSRP1, FAM53C, KRTAP10-9, CYP46A1, RAP1GAP, ARC, PRPF4, TMT1B, HK1, UBE2R2, EGLN2, MAPK8IP3, TLN1, RAB22A, OLR1, KRTAP10-2, SH3GLB2, MCRS1, FOXJ3, ATG9A, FGF9, MYO1F, DNMT3A, ASXL1, BSN,
FBXO46, MMP11, GATAD2B, MRPL49, SV2A, LRP1, AP5S1, APMAP, NR5A1, ACVRL1, MRTFA, PEAR1, RASA4, MAP1A, UBE2Z, SDC1, CCDC120, CAMK2A, PPP1R1B, SARM1, TMEM201, R3HDM2, MARCHF4, C11orf16, IL22RA1,
HBEGF, NT5M, PRKACA, BEAN1, SH3KBP1, FMNL3, GPRC5B, ATG13, ZFHX2, LINC02909, ETF1, MBD6, ACTR1A, FBXO41, LSM12, MPZ, RAB3D, ESRRG, CNIH2, CELSR3, FAM120C, ZBTB44, KAT7, CYP27B1, HSD17B8,
SSR3, FAXC, CBX6, PODN, SUSD5, ZMYM3, NALF2, THTPA, TAF9B, SRC, JMJD7-PLA2G4B, DOLPP1, SH3PXD2B, CBX5, PSKH1, TMEM132E, TMEM229B, UBOX5, DUSP3, LRP3, BTG2, EPB41L4B, VAT1, SET, RAPGEF2,
SEMA3F, NLE1, VASP, PCBP4, CCDC86, CDK16, KRT80, GOT1, CDK2AP2, LINC02874, AFAP1L1, SHROOM4, MRAP2, IGF1, RNF121, SLC25A23, RNF144A, ABCC5, APBB1, CBL, NUDT16, HOXA11, ATP6V0A1, PBX1, SPATS2L,
SLC22A8, IP6K1, FSTL1, ZNF740, CWF19L1, TSPAN9, PDE2A, CYP26B1, NLGN4Y, CPLX2, RNF44, DFFA, WBP2, GAL3ST3, CAPN8, MXD3, PLEKHG5, RAB1B, GGA2, ACACA, RBMS2, SCN2B, RAB11FIP4, SETD1A, LMX1B,
RGMB, VAV2, TBC1D25, SLC45A3, TUB, ELAVL3, DTX4, ATP1B2, FBXO11, VANGL1, PTK2B, TMC6, ZDHHC8, CRHR1, LINGO1, TBC1D20, MED20, FOXO4, CTDSPL, SLC35H1, MTHFD1, EFNB1, FA2H, MAP3K10, CCDC92,
DHDDS, PCIF1, KLHDC3, SMPDL3B, MSRB1, ITM2C, RETREG2, ADAMTS19, MARK2, ATPAF1, DUSP5, CD276, VAMP1, EDA, SCNM1, DRD2, WWP2, NOVA1, VAMP2, AK1, TNFAIP8L2-SCNM1, SLC50A1, SLC17A7, NLGN2, ANKRD54,
LPCAT3, ADAMTS10, BRD2, IFITM5, GAS7, SPNS2, TBC1D4, CPEB2, HIP1R, KCNH5, BAZ2A, ZNF106, PPP1R12A, DDX42, AKAP5, GALNT2, MARCKS, B4GALT3, STK32B, JADE2, BRPF3, ELAPOR1, MICALL1, EHD2, SAP30L,
CYB5R1, LRRC59, DESI1, ORMDL3, TTC39A, FAM120A, ZFYVE27, KCNG1, TMEM37, ABLIM3, SDK2, NR1H2, FOXN2, FSTL4, KDM6A, SENP3, SLC35E4, SLC25A44, TSPAN33, PDE3A, PTPRU, NSMF, TRIM62, PPARGC1A, YKT6,
LOXL1, KCNAB1, EEF1A1, DCHS1, SAMD12, GALNT17, NPTXR, F13A1, QKI, BAHD1, GMNC, COMMD10, EPHX1, TCF19, ADISSP, ARHGAP39, GNAI2, U2AF2, HDAC6, GID4, NECAB3, CSNK1G1, KIF21B, STX1B, KPLCE,
PBX2, NAA60, CNOT3, PCDH7, MAP1LC3A, DVL3, UBE2W, CACHD1, ETV5, ERBB2, SYNGR1, CSRNP3, ST8SIA2, RAD51D, HPCAL4, CACNB1, NLGN4X, BCAP31, ADAMTS4, CSRNP1, CNTNAP1, MAP3K14, RAB15, PAX4, ZNF385A,
DRG2, VAV3, PPP2R3A, DLG4, FBXL20, FAM76A, SORCS3, OSBPL8, CDK18, MDGA2, KCNK3, RASGEF1A, ANKS6, TRIM39, ATXN7L3, GPSM1, GSE1, TAL1, KPNA6, UBAP1, ADRA2A, MTHFR, KLHL5, DESI2, SRCIN1,
AXIN1, SYNPO2L, GNB2, BCL2L1, ATP8B2, NECTIN1, SMARCD1, LURAP1, SCAF1, KMT2B, USP46, SHANK3, JPH2, METTL17, WDR82, PPP1R9B, LHFPL4, NFASC, CSF1, CRTC3, SYVN1, BEGAIN, NPTX1, WDTC1, ZNF689,
INHBB, NACC1, PPT2, FMOD, PDAP1, DTX3L, RBM14, HIF1AN, CREBZF, MDGA1, C6orf89, ZHX3, MICOS10, CSMD2, LRRC15, MED1, MEF2C, ZNF710, FLNA, CDH5, OTULINL, SLC1A4, NFE2L1, DCAF15, PLCB3,
HCN4, TTC9, FOXO3, ELN, PHLPP2, CLN6, MCL1, BCL7A, STRN, ZNF280D, CAMTA2, MAP4, SRGAP3, ERF, OPN1MW, IMPDH1, HMGA1, RTN3, SZRD1, LUZP1, PHF24, SFN, RARA, ETV6, CFL1,
GIGYF1, CTNS, FAM43B, NCDN, UBALD1, FOXN3, KMT2D, UNK, CXCR5, ENG, PFKFB2, CRELD1, MSI1, VANGL2, DMBX1, BCL2L2, CPNE5, SLC7A8, CAMK2N2, TTC7A, TET3, TNRC6C, FAF2, SRF, SPATA2,
MLLT6, UBTF, ANKRD52, WIZ, STK35, CEBPB, KLF12, USP31, SMARCA5, ATG7, GLUL, SSH2, NSD1, CAMK2D, CELSR1, CREBRF, HAPSTR1, AKNA, CHD5, POU3F1, VSIR, EXOC7, AP3S2, ARPIN-AP3S2, MGLL,
CCDC97, STUM, GTPBP1, GALNT10, SBK1, MAFA, SMIM12, RC3H1, LRRC14, ELFN2

Gene list: hsa-miR-4763-3p
Link: http://www.targetscan.org/cgi-bin/targetscan/vert_70/targetscan.cgi?mirg=hsa-miR-4763-3p
